Organism: Candida albicans SC5314
Source: Gene Ontology annotations
Aspect: biological process
Evidence codes: IBA biological aspect of ancestor; IEA electronic annotation

Genes annotated directly (2):
- SHM1 (glycine hydroxymethyltransferase): acts upstream of or within, IEA
- SHM2 (glycine hydroxymethyltransferase): acts upstream of or within, IEA

Genes annotated directly: involved in, IBA (5):
MIS11, MIS12, MET13, CAALFM_C210460CA, CAALFM_C102020WA

GO term: tetrahydrofolate interconversion
The chemical reactions and pathways by which one-carbon (C1) units are transferred between tetrahydrofolate molecules, to synthesize other tetrahydrofolate molecules.
Identifier: GO:0035999
Synonyms: folate cycle; folate transformations
Parent terms: is a one-carbon metabolic process; is a tetrahydrofolate biosynthetic process
